Set: GOBP_REGULATION_OF_LEUKOCYTE_MEDIATED_IMMUNITY
Species: Mus musculus
Database: MSigDB 2026.2.Mm, GO biological process
Description: regulation of leukocyte mediated immunity
Exact source: GO:0002703

Members (305):
Stxbp2 Serpinb9g Itgb2 Syk Nmur1 Il13ra2 Serpinb9d Fgr Cd81 Cr1l Il23a Tlr9 Cd177 Spn Supt6 Tyrobp Paxip1 Parp3 Ulbp1 Mlh1 Tnfrsf14 P2rx7 C4bp Btk Prkaa1
Dennd1b Il2 Stat5b Vamp8 Gm42742 Tgfb1 Pdcd1 Il4i1 Tbx21 Trpm4 F2rl1 Ripk3 Foxj1 Ahr Clec4g Kit Slc15a4 Tigit Pik3r6 H2-Q6 Dnase1l3 Fcer1g Dnase1 Pdpk1 Zp3
Ccl2 Fcer2a Havcr2 Klri2 Klri1 Abr Il4 Cd274 Hspd1 Exosc3 Ddx21 Il7r Exosc6 Adora2b Mr1 Trp53bp1 Smad7 Zbtb1 Cd7 Bcr Gab2 H2-Q7 Lao1 Jak3 Ppp3cb
Prkcz 4930438A08Rik Pvr Serpinb9b Stat6 Tap1 Fut7 Cd1d1 Lta Usp5 Vsir Nmu Ighg2b Azgp1 Pms2 Crhr1 Hpx Ighg1 Lyn Il12a Cd55b Hmox1 Fzd5 Dhx36 Mir181b-2
Hmgb1 H2-T23 Clec12b Klrc1 Bst2 Snx4 Clcf1 Cyrib H2-M2 Ighe H2-Q10 Klrk1 Scimp Gata2 Hfe H2-M9 Tfrc Serpinb9f Dpp4 Clec7a Lep C3 Kmt5b H2-D1 Sell
Ptprc Stat5a Sh2d1b1 Clec2d Arid5a Tap2 Nectin4 Kmt5c Ndfip1 Grb2 Nckap1l Nlrp3 Sectm1a Cd28 Il12b Ticam1 Nod2 Ighg3 Cadm1 6030468B19Rik Cd55 Ager Nsd2 Unc13d Xcl1
Ifng Aplf Raet1d Vav1 Cd300a Btla Cx3cr1 Dusp22 Cd40 Susd4 Pnp Serpinb9 Shld2 Itgb2l Klhl22 Nectin2 Rasgrp1 Cxcl5 Klrb1c B2m Stx7 Shld1 Ufl1 Fadd Ywhag
Traf6 Rif1 Cd80 Mad2l2 Zp3r Il4ra Cd226 Foxp3 Ighm H60c Cd46 D6Wsu163e Il20rb Klrd1 Trem2 Klrb1a Rabgef1 Inpp5d Gfer Atad5 Serpinb9e Il1r1 Gata3 Il6 Rsad2
Il18 Pla2g3 Foxf1 Il18r1 Pik3c3 Stxbp1 Rigi Crk Msh2 Fes Cr2 Il21 Sh2d1a Lypd10 Klrb1f Slc22a13 Stap1 Arrb2 Rac2 Crtam Lag3 Serpinb9h Bcl6 Clnk Stx4a
Traf2 Klrc2 Slamf1 Ifnb1 Spi1 Adora3 Ms4a2 Tnfrsf1b Mir181b-1 Arg1 Lamp1 Tlr4 Lgals9 Tac1 Ighg2c Fcer1a Cd24a Mapk3 Rasgrp4 Mavs Serpinb9c Tnf Ddx1 H2-M11 H2-T3
Cd84 H2-K1 Sash3 Was H2-M1 Ptpn6 Igf2 Ccr2 Ptafr Calhm6 Klrc3 Tlr2 Hmces Klre1 Klrb1 H2-M10.1 H2-T24 Gata1 Tnfsf4 Pld2 Sphk2 H2-M3 Fcgr3 Il18rap Klrb1b
Hspa8 H60b Plcg2 Fbxo38 Malt1 Pram1 Lypd11 Bid Cd96 Il13 Gimap5 Tnfsf13 Itgam Tlr3 Ceacam1 Ap1g1 Gimap3 Pomc Il27ra Fcgr1 Raet1e Il1b Cd160 Sectm1b Map3k7
Fcgr2b Slamf6 Muc4 Shld3 Sh2d1b2
